# R7BL(WBbt:0004001)

Organism: Caenorhabditis elegans
Source: WormEnrichr library Anatomic Associations WormBase 2018
Set type: genes associated with an anatomical structure

Genes (31):
arl-13, arl-6, atp-2, bbs-1, bbs-2, bbs-5, bbs-8, ceh-13, che-13, che-2, cwp-5, eat-20, flp-17, flp-5, flp-6, ins-2, klp-6, ldb-1, lov-1, mab-20, mab-3, mec-6, nphp-1, nphp-4, osm-12,
osm-5, osm-9, pkd-2, sop-3, stam-1, unc-130
